Gene list: Nitric oxide stimulation of guanylate cyclase
Species: Homo sapiens
Database: Enrichr library BioPlanet 2019
Set type: genes taking part in a curated pathway
Resource: https://tripod.nih.gov/bioplanet/

Genes (28):
- GUCY1A1 (guanylate cyclase 1 soluble subunit alpha 1)
- GUCY1A2 (guanylate cyclase 1 soluble subunit alpha 2)
- GUCY1B1 (guanylate cyclase 1 soluble subunit beta 1)
- GUCY1B2 (guanylate cyclase 1 soluble subunit beta 2 (pseudogene))
- IRAG1 (inositol 1,4,5-triphosphate receptor associated 1)
- ITPR1 (inositol 1,4,5-trisphosphate receptor type 1)
- KCNMA1 (potassium calcium-activated channel subfamily M alpha 1)
- KCNMB1 (potassium calcium-activated channel subfamily M regulatory beta subunit 1)
- KCNMB2 (potassium calcium-activated channel subfamily M regulatory beta subunit 2)
- KCNMB3 (potassium calcium-activated channel subfamily M regulatory beta subunit 3)
- KCNMB4 (potassium calcium-activated channel subfamily M regulatory beta subunit 4)
- NOS1 (nitric oxide synthase 1)
- NOS2 (nitric oxide synthase 2)
- NOS3 (nitric oxide synthase 3)
- PDE10A (phosphodiesterase 10A)
- PDE11A (phosphodiesterase 11A)
- PDE1A (phosphodiesterase 1A)
- PDE1B (phosphodiesterase 1B)
- PDE2A (phosphodiesterase 2A)
- PDE3A (phosphodiesterase 3A)
- PDE3B (phosphodiesterase 3B)
- PDE5A (phosphodiesterase 5A)
- PDE6A (phosphodiesterase 6A)
- PDE6B (phosphodiesterase 6B)
- PDE6G (phosphodiesterase 6G)
- PDE9A (phosphodiesterase 9A)
- PRKG1 (protein kinase cGMP-dependent 1)
- PRKG2 (protein kinase cGMP-dependent 2)
